RNA surveillance
Macaca mulatta, Gene Ontology annotations

A process that identifies and degrades defective or aberrant RNAs.

Identifier: GO:0071025
Synonyms: aberrant RNA catabolic process; RNA quality control
Parent terms: is a RNA catabolic process
Child terms with annotated genes: cytoplasmic RNA surveillance (2); nuclear RNA surveillance (38); tRNA surveillance (8)
Aspect: biological process
Evidence codes: IEA electronic annotation

Genes annotated directly (2):
- GTPBP1 (GTP binding protein 1): involved in, IEA
- PELO (pelota mRNA surveillance and ribosome rescue factor): involved in, IEA

Further genes annotated to more specific terms (41):
- ARMC5 (armadillo repeat containing 5)
- DIS3 (DIS3 homolog, exosome endoribonuclease and 3'-5' exoribonuclease)
- ERH (ERH mRNA splicing and mitosis factor)
- EXOSC10 (exosome component 10)
- EXOSC2 (exosome component 2)
- EXOSC3 (exosome component 3)
- EXOSC4 (exosome component 4)
- EXOSC5 (exosome component 5)
- EXOSC7 (exosome component 7)
- EXOSC8 (exosome component 8)
- EXOSC9 (exosome component 9)
- F6RTA2
- HNRNPM (heterogeneous nuclear ribonucleoprotein M)
- INTS1 (integrator complex subunit 1)
- INTS10 (integrator complex subunit 10)
- INTS11 (integrator complex subunit 11)
- INTS12 (integrator complex subunit 12)
- INTS13 (integrator complex subunit 13)
- INTS14 (integrator complex subunit 14)
- INTS15 (integrator complex subunit 15)
- INTS2 (integrator complex subunit 2)
- INTS3 (integrator complex subunit 3)
- INTS4 (integrator complex subunit 4)
- INTS5 (integrator complex subunit 5)
- INTS6 (integrator complex subunit 6)
- INTS7 (integrator complex subunit 7)
- INTS8 (integrator complex subunit 8)
- INTS9 (integrator complex subunit 9)
- MAGOH (mago homolog, exon junction complex subunit)
- MAGOHB (mago homolog B, exon junction complex subunit)
- MYEF2 (myelin expression factor 2)
- PPP2R1A (protein phosphatase 2 scaffold subunit Aalpha)
- RBX1 (ring-box 1)
- REXO2 (RNA exonuclease 2)
- SUPV3L1 (Suv3 like RNA helicase)
- SWT1 (SWT1 RNA endoribonuclease homolog)
- TRNT1 (tRNA nucleotidyl transferase 1)
- WDR82 (WD repeat domain 82)
- XRN1 (5'-3' exoribonuclease 1)
- ZC3H4 (zinc finger CCCH-type containing 4)
- ZCCHC7 (zinc finger CCHC-type containing 7)
